Organism: Homo sapiens
Source: miEAA, MNDR precursor

microRNAs (17):
hsa-let-7c hsa-let-7d hsa-mir-106a hsa-mir-106b hsa-mir-10b hsa-mir-138-1 hsa-mir-145 hsa-mir-17 hsa-mir-191 hsa-mir-195 hsa-mir-20a hsa-mir-23a hsa-mir-25 hsa-mir-34a hsa-mir-651 hsa-mir-93 hsa-mir-99a

microRNA set: Lesch-nyhan syndrome
